# Luminal progenitor cell, Prostate, Prostate Cancer

Organism: Mus musculus
Source: CellMarker 2.0
Tissue: Prostate
Condition: Prostate Cancer

Marker genes (14):
- Ppp1r1b (protein phosphatase 1, regulatory inhibitor subunit 1B): review (PMID 35079142)
- Tspan8 (tetraspanin 8): review (PMID 35079142)
- Clu (clusterin): review (PMID 35079142)
- Cbr2 (carbonyl reductase 2): review (PMID 35079142)
- Klf5 (Kruppel-like transcription factor 5): review (PMID 35079142)
- S100a11 (S100 calcium binding protein A11): review (PMID 35079142)
- Gsta4 (glutathione S-transferase, alpha 4): review (PMID 35079142)
- Krt8 (keratin 8): review (PMID 35079142)
- Psca (prostate stem cell antigen): review (PMID 35079142)
- Atp1b1 (ATPase, Na+/K+ transporting, beta 1 polypeptide): review (PMID 35079142)
- Wfdc2 (WAP four-disulfide core domain 2): review (PMID 35079142)
- Cyp2f2 (cytochrome P450, family 2, subfamily f, polypeptide 2): review (PMID 35079142)
- Anxa3 (annexin A3): review (PMID 35079142)
- Krt19 (keratin 19): review (PMID 35079142)

Cell Ontology: CL:0009116
Papers: Prostate luminal progenitor cells: from mouse to human, from health to disease. Nature reviews. Urology 2022 (PMID 35079142)
